Organism: Rattus norvegicus
Source: miEAA, GO Annotations indirect mature

microRNAs (41):
rno-miR-350 rno-miR-146a-5p rno-miR-342-3p rno-miR-132-3p rno-miR-145-5p rno-miR-199a-5p rno-miR-124-3p rno-miR-21-5p rno-miR-92a-3p rno-miR-497-5p rno-miR-292-5p rno-miR-17-5p rno-miR-500-3p rno-miR-190a-5p rno-miR-140-3p rno-miR-29a-3p rno-miR-290 rno-miR-128-3p rno-miR-499-5p rno-miR-21-3p rno-miR-27b-3p rno-miR-200a-3p rno-miR-434-3p rno-miR-181a-5p rno-miR-195-5p
rno-miR-150-5p rno-miR-30a-5p rno-miR-29c-3p rno-miR-133a-3p rno-miR-139-5p rno-miR-24-3p rno-miR-23a-3p rno-miR-34a-5p rno-miR-1-3p rno-miR-7a-5p rno-miR-298-5p rno-miR-327 rno-miR-30e-5p rno-miR-29b-3p rno-miR-181d-3p rno-let-7d-5p

microRNA set: synapse (GO:0045202)
